Set: GOBP_POSITIVE_REGULATION_OF_PROTEIN_METABOLIC_PROCESS
Species: Mus musculus
Database: MSigDB 2026.2.Mm, GO biological process
Description: positive regulation of protein metabolic process
Exact source: GO:0051247

Members (1015):
Ccdc6, Paip1, Pik3r6, Bank1, Map2k6, Kdr, Wfs1, Rnf152, Zfand2a, Mmd2, Dnaja3, Fgfr4, Braf, Map2k5, Prlr, Oga, Akt1s1, Tsg101, Trim65, Cry1, Fmr1, Ldb1, Tcl1, Timm17a, Eif4a3l1,
Ctnnd1, Mapk8, Pecam1, Jmjd4, Arrdc4, Prkd1, C3, Fam170a, Ucn, Arrdc3, Rheb, Unc119, Antxr1, Ldlr, Osbpl7, Trim32, Ubxn2a, Senp2, Apc, Ube2n, Vgll4, Srcin1, Tcf7l2, Dnajc3, Bmal1,
Prkch, Arhgef2, Eif4a3, Tbc1d10a, Snx1, Plk3, Dtnbp1, Maged1, Ddx39b, Nub1, Ip6k2, Slc1a1, Ctif, Daxx, Il18, Prkca, Serp1, Coa3, Psmd10, Sirt2, Hdac3, Hbegf, Mir466l, Calca, Cntn2,
Map3k11, Mdm2, F12, Slc2a13, Chga, Ythdf3, Sh3bgrl, Ralbp1, Clip3, Rela, Prkaa1, Wbp1l, Itga2, Inava, Rab3gap1, Secisbp2, Etaa1, Nedd4, Chrna3, Bcl3, Nrg1, Drd2, Hspa5, Sez6, Asb9,
Nkd2, Fgf2, Insr, Il11, Tlr4, Pld1, Spry2, Aktip, Wdr24, Gpr39, Kdm1a, Disc1, Mapk15, Rassf2, Cryaa, Sox9, Fbxo11, Dcun1d5, Il24, Igtp, Paqr3, Wnt5a, Akt1, Tpx2, Bmi1,
Map2k3, Svip, Otud6b, Spdya, Ubb, Peli1, Snx9, Ilk, Map2k1, Trib2, Spatc1l, Fancm, Cav1, Egr1, Ripk1, Rassf1, Iqgap3, Usp13, Cdk5rap1, Il2, Taok3, Src, Akt2, Chek2, Khdrbs1,
Bak1, Rab1a, Ubr3, Rad23a, Csnk1e, Vegfa, Lpcat1, Pla2g6, Astl, Tifab, Samtor, Pef1, Tiam1, Bcap29, Ereg, Kctd10, Dcun1d3, Reg3b, Atg4b, Capzb, Ghr, Cnbp, Soat1, Tek, Nnmt,
Ripk2, Oaz1, Prom2, Mbl2, Adra2a, Casp8, Irgm1, Dcaf1, Bcl10, Asb11, Flt3l, Il12a, Cln6, Elavl1, Cblb, Ptafr, Hpx, Socs5, Gga3, Crebl2, Aurka, Icam1, Snx33, Tnfsf18, Parp14,
Uhrf1, Btrc, Mmp9, Tgfb1i1, Cntn1, Cop1, Hmgb1, Prr16, Cdk5r2, Mettl3, Ptpn5, Trpc6, Agt, Il3, Mettl8, Gper1, Nop53, Ighe, Prkaa2, Pias3, Cdk2ap1, Rock2, Abcg1, Pml, Ezh2,
Psenen, Eif2b4, Ltf, Rnf40, Ythdf1, Tmx1, Adcyap1, Xbp1, Ddb1, Mapk7, Rnft2, Psen1, Kcne2, Fbxw8, Bcap31, Mpv17l2, Pias4, Pdgfc, Ccny, Gsn, Prmt1, Rnf180, Pin1, Dlg1, Nrdc,
Tnfrsf18, Cd4, Isl1, Pcif1, Mycbp2, Ubqln1, Fam20a, Hnrnpl, Mylip, Agbl4, Rspo1, Irgm2, Htr2a, Sumo1, Ahrr, Mmd, Fzd1, Efna1, Epha4, Pym1, Ccdc88a, Ubqln2, Ptk2b, Trib3, Tspyl5,
Cd6, Cul4b, Fzr1, Nfe2, Pomt2, Gclc, Ngrn, Barhl2, Vip, Poldip3, Pias1, Ssb, Pawr, Igf2bp1, Gpc3, Map2k4, Hspa2, Dok7, Hdac2, Ctnnb1, Cck, S100a10, Dab2, Il17d, Lrrtm3,
Trim67, App, Stil, Thpo, Tom1l1, Upf3b, Map3k4, Cacul1, Mustn1, Prr5l, Csde1, Plcb1, Csnk2a1, Cfl1, Fadd, Flt1, Rapgef2, Aif1, Sae1, Slc2a10, Sprtn, Il33, Lin28a, Gpld1, Kras,
Larp4b, Rab1b, Clu, Dvl1, Tbc1d7, Rptor, Snf8, Ago2, Tbx1, Pik3cg, Dab1, Birc3, Stx5a, Osm, Tiparp, Ube2s, Cenpe, Jtb, Acvr2a, Tab1, Vps11, Trpc5, Tlr1, Pacsin3, Higd1a,
Eno1, Ang2, Tgfa, Ramp1, Tnfrsf14, Iqgap1, Ager, Fgf1, Atg10, Rps6kb2, Rnf111, Cdc6, Dag1, Fbxw11, Rgma, C1qtnf9, Mtpn, Ppp2r3c, Pik3c3, Akap5, Tnp2, Trim30a, Nck1, Kit, Fndc1,
Lilra5, Flt4, Lrrn3, Bmp4, Sez6l2, Itgb1bp1, Ticam1, Fbxw7, Bmp2, Ezr, Clec3b, Adipor2, Ripk3, Trem2, Tlr6, Mettl5, Axin2, Nelfe, Sh2d1b1, Rack1, Dhx29, Csk, Mif4gd, Strada, Camkk1,
Reck, Hpse, Cdc20, Camp, Prrc2b, Prkcz, Rasd2, Hsph1, Rbms3, Foxo1, Sh2d1b2, Depdc5, Dvl2, Cdkn1a, Casp3, Chrna7, Bag2, Nhlrc1, Dtl, Rap2c, Sirt6, Traf2, Prl3d1, Bag4, Trim6,
Reln, Pim1, Syncrip, Hdac4, Upf3a, Yes1, Bcar3, Ube2v1, Ccl19, Cass4, Cops8, Hmga2, Myh9, Csf1, Csnk1d, Sdc4, Mapk3, P2rx7, Map3k10, Ccbe1, Map3k7, Tnfaip3, Cdkn1b, Rapgef3, Eif4g2,
Laptm5, Rb1cc1, Mettl14, Ednra, Slc6a6, Bdnf, Rap2a, Ppef1, Hsp90ab1, Mlst8, Meltf, Igf1, Nsmce3, Msn, Egln2, Map2k2, Eif4a1, Ier3, Pdgfrb, Wnk3, Nat10, Sumo3, C4bp, Nox4, Mrnip,
Usp8, Mastl, Cdon, Syap1, Traf7, Eif2ak4, Ogt, Eif2b3, Eif4g3, Usp5, Nek10, Stox1, Nkd1, Derl1, Ceacam1, Ifngr1, Vldlr, Dhx36, Rassf5, Grk3, Stk4, Ehd4, Dcun1d2, Plaur, Ndfip1,
Cdk5r1, Spn, Odam, Raf1, Sash1, Ufl1, Rps6kb1, Gm58354, Tmtc3, Tarbp2, Vcp, Peli2, Cyp1b1, Abca2, Hipk2, Ppp2r3a, Nelfa, Trim23, Cpeb1, Ins2, Taco1, Rilp, Zp3r, Il31ra, Tmem67,
Lyn, Ednrb, Il17f, Kndc1, Nfat5, Krt17, Mst1r, Als2, Cdk5rap3, Ret, Ptpn22, Boll, Pibf1, Spon1, Habp4, Chfr, Cripto, Xiap, Tpd52l1, Gba1, Nsf, Prkn, Map2k7, Lrrk2, Reg1,
Klf4, Rigi, Csnk1a1, Arid5a, Samd4, Ist1, Birc5, Rnf139, Cdk5, Asb5, Cdc25b, Oaz2, Prkdc, Fzd8, Sfrp2, Brms1, Mapkap1, Notch2, Hpn, Epo, Agtr1a, Itgb1, Atp5if1, Ube2d1, Tspan9,
Ranbp9, Prrc2a, Septin4, Stk11, Cul4a, Pemt, Hes1, Amer1, Lif, Mmp14, Fgf8, Fgf15, Musk, Plpp3, Map3k1, Hsf1, Larp4, Gsk3b, Smyd5, Plk1, Zeb2, Cd80, Dact1, Il15, Faxdc2,
Eef2, Birc7, Rxra, Ntrk2, Mt3, Il4, Areg, Ptprc, Tnfrsf1b, Sphk1, C1qbp, Syk, Rdx, Tirap, Skp2, Cdk4, Sgsm3, Fbh1, Pak1, Ndn, Slc25a37, Tollip, Flt3, Pxn, Inhba,
Cdc14b, Angpt1, Nod2, Rgn, Tmem259, Clec7a, Smyd3, Angpt4, Pik3ca, Eif4g1, Mta1, Tfr2, Pcsk9, Slc11a1, Rps2, Arhgef5, Il13, Agap2, Hdac6, Fcer1a, Rps4x, Mydgf, Stub1, Sox17, Nptn,
Thbs1, Smurf1, Itln1, Ppp1r15a, Lamtor1, L3mbtl3, Cirbp, Ighm, Larp1, Cd46, Cab39, Sesn2, Tnp1, Cd81, Tm9sf5, Rhbdd1, Psen2, Il34, Hspa1b, Pde4d, Ccn2, Wnk4, Ror2, Gpr155, Hspa1a,
Cul3, Rab3gap2, Tead1, Dcun1d1, Fastkd3, Sema7a, Lrp1, Rab7, Cpeb3, Ncstn, Trmt10c, Tlr9, Fxr2, Cdk1, Fxr1, Efna3, Birc2, Plgrkt, Cxcr4, Crebrf, Prkcd, Sqstm1, Drd1, Axin1, Rpusd3,
Vegfb, Aimp2, Fgf18, Cdc20b, Socs4, Aurkb, Pdgfra, Ndufa13, Ccnb1, Il4ra, Niban1, Mul1, Dda1, Vps28, Atg7, Cln3, Wnt3a, Gsk3a, Pabir2, Fgfr3, Egfr, Rpusd4, Fgf4, Arrb1, Hamp,
Ptger3, Sez6l, Bad, Gsap, Mob2, Cxcr2, Eif6, Mapk8ip3, Camkk2, Fam107a, Rap1a, Dcun1d4, Uhmk1, Pabir1, Cbfa2t3, Commd1, Wnt7a, Sh3d19, Erbb2, Fgf7, Adam9, Slc6a9, Apoe, Wdfy2, Nupr1,
Gja1, Fbxo33, Marchf7, Paxip1, Dhx9, Neurl3, Rictor, Rhoa, Ajuba, Dnajb2, Prr5, Tab2, Nlrc4, Pik3r5, Klhl40, Anxa2, Hnrnpd, Fbxl5, Trf, Trub2, Fanci, Rarres2, Mapk9, Atg14, Mtor,
Dazl, Picalm, Cd3e, Araf, Tgfb1, Grn, Ep300, Cep295, Cyfip2, Dip2b, Pink1, Map4k2, Cnot9, Itch, Usp16, Brat1, Gga1, Uba2, Rps27l, Arl2bp, Eng, Bag6, Eif2b5, Gas6, Cd300ld3,
Tnfsf12, Eif3e, Card9, Ddx3x, Cemip, Lrrk1, Cspg4, Piwil2, Pdgfb, Sorl1, Bcl2, Prelid1, Ect2, Prickle1, Gabarap, Pomt1, Il12b, Limch1, Kat5, Faf1, Pla2g10, Rwdd3, Parp9, Lrp8, Ecscr,
Ifng, Rpl5, Nsun5, Cdkn2a, Fgfr1, Eif2b1, Adcy8, Zc3h12a, Tsc2, Abi2, Zfp91, Sh3rf2, Adipoq, Thbs4, Npm1, Capn3, Plxnb2, Il1rn, Ccdc22, Bbs7, Uqcc2, Rraga, Rchy1, Lep, Rnf185,
Nedd9, Sumo2, Ube3a, Asph, Arnt, Rasgrp1, Incenp, Il6, Sec22b, Ndfip2, Hspa8, Card14, Hsp90aa1, Pdcd10, Gab1, Cntf, Fbxo4, Trib1, Mad2l2, Pik3r1, Mapk1, Il23a, Il1b, Atxn3, Ube2k,
Aurkaip1, Herpud1, Sufu, Kitl, Adnp, Gprc5b, Cd24a, Il13ra1, Hspbp1, Fastkd2, Fgd4, Ythdf2, Wapl, Pten, Magi3, Akap6, Klf2, Tnip1, Fiz1, Cib1, Dab2ip, Pdcd6, Tnf, Gnl3, Guf1,
Ngf, Nscme3l, Pcbp1, Huwe1, Fyn, Sp1, Tent5b, Zcchc4, Dip2a, Gnas, Nck2, Ywhag, Tsacc, Vsir, Sema4d, Oaz3, Rcn3, Ybx1, Card10, Vegfc, Fzd4, Rap2b, Map3k5, Rmnd1, Lck,
Eif2b2, Zyg11b, Fzd5, Abcf1, Pxylp1, Ctsc, Ercc6, Rnf41, Adam8, Hamp2, Hnrnpu, Jak2, Usp4, Wnt1, Csf1r, Ppia, Hnf1a, Kif14, Angptl8, Nedd4l, Atf2, Ddr2, Phf23, Marchf2, Ube2v2,
Il5, Rragc, Osbp, Plk2, Ccl21a, Ptk2, Ddrgk1, Aspscr1, Rbx1, Adcy10, Spsb4, Sik2, Wdr59, Fbxo22, Agtpbp1, Traf4, Abi1, Il21, Prss22, Met, Eif4a3l2, Traf6, Akirin2, Ptger4, Pkp1,
Nprl2, Phip, Sgta, Abi3, Erbb4, Perp, Crh, Rhbdd3, Ctf1, Tnk2, Arrb2, Pttg1ip, Stradb, Rnft1, Tank, Fuz, Sirt1, Ptprz1, Fgd2, Vangl2, Ins1, Rac1, Ncor2, Egf, Zer1,
Akap13, Pkm, Spdye4a, Vps35, Rbm4, Tbk1, Fgf10, Abcb10, Rbm3, Nmi, Pabpc1l, Chp1, Det1, Cdca8, Set
